Organism: Mus musculus
Source: DIANA-TarBase v9

Targets supported by HITS-CLIP (3610):
1110002E22Rik, 1110004F10Rik, 1600014C10Rik, 2310022A10Rik, 2410004B18Rik, 5031439G07Rik, 5730455P16Rik, 6820408C15Rik, 9930111J21Rik2, A1cf, A630001G21Rik, Aadac, Aagab, Aak1, Aars1, Aars2, Aasdh, Aasdhppt, Aass, Abat, Abca1, Abca3, Abcb10, Abcb7, Abcc1,
Abcc2, Abcc3, Abcc9, Abcd1, Abcd3, Abce1, Abcf2, Abcg8, Abhd11, Abhd14b, Abhd15, Abhd16a, Abhd17b, Abhd2, Abhd3, Abl1, Abl2, Abr, Abtb2, Acaa2, Acacb, Acad11, Acad8, Acad9, Acadl,
Acadm, Acads, Acadsb, Acadvl, Acap2, Acat1, Acer2, Ackr3, Ackr5, Aco1, Aco2, Acot11, Acox1, Acox2, Acp5, Acsl1, Acsl4, Acsm5, Acss2, Actb, Actn1, Actn2, Actn4, Actr1a, Actr2,
Actr3, Actr8, Acvr2a, Acvr2b, Adam10, Adam1a, Adam4, Adam8, Adam9, Adamts1, Adamts3, Adap2, Adck1, Adck5, Adcy3, Adcy6, Adcy7, Adcy9, Add3, Adgre1, Adgre5, Adgrf5, Adgrg1, Adgrl1, Adh4,
Adh5, Adhfe1, Adipor1, Adissp, Adk, Adnp, Ado, Adora1, Adprhl1, Adss1, Aebp2, Afap1l1, Aff1, Aff4, Afg1l, Afg3l1, Afg3l2, Afm, Aftph, Agap1, Agfg1, Agmat, Agmo, Ago1, Ago2,
Agpat1, Agpat2, Agpat3, Agps, Agt, Agtr1a, Agtrap, Ahctf1, Ahcyl1, Ahcyl2, Ahdc1, Ahnak, Ahsg, Aida, Aifm1, Ak2, Ak4, Akap10, Akap11, Akap13, Akap6, Akap9, Akirin1, Akr1a1, Akr1b1,
Akr1d1, Akt2, Akt3, Aktip, Alad, Alas1, Alas2, Alb, Aldh16a1, Aldh1a1, Aldh1l1, Aldh2, Aldh3a2, Aldh4a1, Aldh6a1, Aldh7a1, Aldh9a1, Aldob, Alg8, Alkbh3, Alkbh5, Alkbh7, Als2cl, Alyref2, Amacr,
Ambp, Ambra1, Amdhd1, Amer1, Amfr, Amot, Amotl2, Amt, Anapc1, Anapc5, Anapc7, Angptl4, Ankfy1, Ankib1, Ankle2, Ankrd11, Ankrd13b, Ankrd17, Ankrd27, Ankrd28, Ankrd33b, Ankrd40, Ankrd46, Ankrd52, Ankrd6,
Anp32e, Anxa1, Anxa4, Anxa5, Anxa7, Aopep, Aox3, Ap1ar, Ap1g1, Ap1m1, Ap1s2, Ap2a2, Ap2b1, Ap2s1, Ap3b1, Ap3d1, Ap3m1, Apbb1ip, Apc, Aplp2, Apmap, Apoa4, Apoa5, Apob, Apobec2,
Apoe, Apof, Apoh, App, Appl1, Aqp11, Aqp8, Aqp9, Arap1, Arap2, Arel1, Arf2, Arf3, Arf4, Arf5, Arf6, Arfgef2, Arhgap1, Arhgap10, Arhgap11a, Arhgap12, Arhgap15, Arhgap19, Arhgap20, Arhgap24,
Arhgap30, Arhgap5, Arhgdia, Arhgef10l, Arhgef11, Arhgef12, Arhgef6, Arhgef7, Arid1a, Arid1b, Arid2, Arid5a, Arih1, Arl2bp, Arl4a, Arl5a, Arl5b, Arl6ip1, Arl8a, Arl8b, Armcx4, Armh3, Arpc1b, Arpc2, Arpin,
Arrb1, Arvcf, As3mt, Asb13, Asb15, Asb4, Asb7, Ascc3, Ash1l, Asl, Asph, Asxl1, Asxl2, Atad1, Atad2b, Ate1, Atf1, Atf2, Atf3, Atf4, Atf6, Atf7, Atf7ip, Atg101, Atg16l1,
Atg2b, Atg4b, Atg9a, Atl2, Atl3, Atosa, Atosb, Atp11a, Atp13a3, Atp1a1, Atp1a2, Atp1b1, Atp1b3, Atp2a2, Atp2b4, Atp2c1, Atp5f1b, Atp5f1c, Atp6ap1, Atp6ap2, Atp6v1b2, Atp6v1c1, Atp6v1e1, Atp6v1h, Atp7a,
Atp7b, Atp9a, Atp9b, Atpsckmt, Atrn, Atrnl1, Atrx, Atxn1, Atxn1l, Atxn2, Atxn2l, Atxn3, Atxn7, Atxn7l1, Atxn7l3b, AU022252, Avl9, Azin1, B230219D22Rik, B3galnt2, B3galt1, B4galt1, B4galt7, B4gat1, Bace1,
Bach1, Bach2, Bag3, Bag5, Bag6, Bahd1, Bak1, Bambi, Bap1, Baz2a, Baz2b, Bbc3, Bbip1, Bbox1, Bbs10, Bbx, BC005537, BC031181, Bcam, Bcar3, Bckdha, Bcl2l11, Bcl2l13, Bcl6, Bclaf1,
Bdh1, Bdp1, Bend5, Bet1, Bhlhe41, Bicd2, Bicra, Birc6, Blcap, Blmh, Bltp1, Bltp2, Bltp3a, Bltp3b, Bmf, Bms1, Bod1l, Bphl, Brap, Brd1, Brd10, Brd2, Brd3, Brd4, Brd8,
Bri3bp, Brix1, Brms1, Brpf1, Brpf3, Bscl2, Btaf1, Btbd1, Btbd7, Btg1, Btg2, Bzw2, C030006K11Rik, C1galt1, C1galt1c1, C1qb, C2cd2, C2cd2l, C2cd3, C3, C4b, C4bp, C5ar2, C8a, C9,
C9orf72, Ca14, Ca3, Ca8, Cabin1, Cacna2d1, Cacul1, Cadm1, Calm1, Calm2, Calm3, Calr, Camk1d, Camk2g, Camk2n1, Camkk2, Camsap1, Camsap2, Camsap3, Cand1, Cand2, Cant1, Canx, Caprin1, Capza2,
Capzb, Card10, Card19, Carm1, Carmil1, Casc3, Caskin2, Casp6, Casp8ap2, Casp9, Casq2, Cav1, Cav2, Cavin2, Cbfb, Cbl, Cbll1, Cbs, Cbx4, Cbx5, Cbx6, Ccbe1, Ccdc117, Ccdc141, Ccdc146,
Ccdc28a, Ccdc50, Ccdc88a, Ccl6, Ccl7, Ccl9, Ccm2, Ccn1, Ccna2, Ccnc, Ccnd1, Ccnd2, Ccnj, Ccnl2, Ccnt1, Ccnt2, Ccny, Ccpg1, Ccr5, Ccs, Cct2, Cct3, Cct4, Cct5, Cct6a,
Cct7, Cct8, Cd14, Cd163, Cd200r1, Cd2ap, Cd302, Cd37, Cd44, Cd46, Cd47, Cd48, Cd53, Cd59a, Cd72, Cd81, Cd82, Cd84, Cd93, Cdc123, Cdc25a, Cdc27, Cdc37, Cdc37l1, Cdc40,
Cdc42, Cdc42bpg, Cdc42ep3, Cdc50a, Cdc5l, Cdh2, Cdh5, Cdip1, Cdipt, Cdk1, Cdk12, Cdk13, Cdk14, Cdk17, Cdk18, Cdk5r1, Cdk6, Cdk8, Cdk9, Cdkl5, Cdkn1b, Cdkn2c, Cdo1, Cds1, Celf1,
Celf2, Cemip2, Cenpb, Cenpo, Cep170, Cep170b, Cep192, Cep295, Cep350, Cep85, Cep85l, Cerk, Cers6, Cert1, Ces1b, Ces1c, Ces1d, Ces2a, Ces3a, Cfap418, Cfhr2, Cfl1, Cflar, Cfp, Cgnl1,
Ch25h, Chaf1a, Chchd2l2, Chd1, Chd2, Chd3, Chd4, Chd6, Chd7, Chd8, Chd9, Chic2, Chmp1b, Chmp1b2, Chmp2a, Chmp2b, Chmp7, Chpt1, Chst13, Chtf8, Chuk, Cibar1, Cic, Cited2, Ckap4,
Ckap5, Clasp1, Clasp2, Clcc1, Clcn3, Cldn1, Cldn12, Cldn2, Clec12a, Clec16a, Clec2d, Clec4a1, Clec4g, Clic1, Clic4, Clip1, Cln3, Cln5, Clock, Clpx, Cltc, Clu, Cluh, Clybl, Cmah,
Cmip, Cmklr1, Cmtm6, Cmya5, Cnbp, Cndp2, Cnih4, Cnnm3, Cnot1, Cnot11, Cnot3, Cnot4, Cnot7, Cnppd1, Cnr2, Cnst, Cntrl, Coa5, Coasy, Cobll1, Cog1, Cog3, Cog5, Cog6, Cog7,
Col15a1, Col17a1, Col18a1, Col1a2, Col4a1, Col6a6, Commd3, Comt, Copa, Copb2, Copg1, Copg2, Cops6, Cops7a, Cops7b, Cops8, Coq10a, Coq10b, Coq3, Coq5, Coq8a, Corin, Coro1a, Coro1c, Cox11,
Cox14, Cox18, Cox4i1, Cox5a, Cox6a1, Cox7a2l, Cox7b, Cox8a, Coxfa4, Cp, Cpb2, Cpd, Cpeb2, Cpeb3, Cpeb4, Cped1, Cpn1, Cpne3, Cpox, Cps1, Cpsf1, Cpsf3, Cpsf4l, Cpsf6, Cpsf7,
Cpt1a, Cpt1b, Cpt2, Creb1, Crebbp, Crebl2, Crebrf, Crebzf, Creg1, Creld1, Crem, Crip2, Cript, Crk, Crkl, Crls1, Crnkl1, Crot, Crp, Cryab, Cse1l, Csf1r, Csk, Csl, Csnk1a1,
Csnk1d, Csnk1e, Csnk1g1, Csnk1g3, Csnk2a2, Cstf2, Cstf3, Ctcf, Cth, Ctif, Ctnna1, Ctnnal1, Ctnnb1, Ctnnd1, Ctps1, Ctsa, Ctsb, Ctsd, Ctss, Ctsz, Cttnbp2, Cttnbp2nl, Cuedc2, Cul1, Cul2,
Cux1, Cwc15, Cxadr, Cxcl10, Cxcl12, Cxcr4, Cyb5a, Cyb5b, Cyb5r3, Cybb, Cyc1, Cyfip1, Cyld, Cyp1a2, Cyp26b1, Cyp27a1, Cyp2b10, Cyp2c29, Cyp2c50, Cyp2c68, Cyp2c70, Cyp2d10, Cyp2j5, Cyp3a11, Cyp3a13,
Cyp3a25, Cyp4a12a, Cyp4a12b, Cyp4a14, Cyp4b1, Cyp4f13, Cyp4f14, Cyp4v3, Cysltr1, D2hgdh, D5Ertd579e, Daam1, Dab2, Dab2ip, Dach1, Dag1, Dapk1, Dazap2, Dbi, Dbp, Dbt, Dcaf10, Dcaf12, Dcaf13, Dcaf17,
Dcaf7, Dcaf8, Dcakd, Dcbld1, Dcps, Dctn1, Dctn3, Dctn4, Dcun1d3, Dcun1d5, Dcxr, Ddah1, Ddb1, Ddhd1, Ddi2, Ddit4, Ddost, Ddx10, Ddx21, Ddx24, Ddx39a, Ddx39b, Ddx3y, Ddx47, Ddx5,
Ddx60, Decr2, Dedd, Dennd10, Dennd11, Dennd1b, Dennd5a, Dennd5b, Dennd6a, Denr, Depdc5, Desi2, Dffa, Dgat1, Dgkh, Dhcr24, Dhrs1, Dhrs3, Dhrs4, Dhx15, Dhx16, Dhx32, Dhx33, Dhx36, Dhx37,
Dhx9, Diaph1, Diaph2, Dicer1, Dip2a, Dip2b, Dipk1a, Dipk2a, Dis3l, Disp1, Dlc1, Dld, Dlg1, Dll1, Dll4, Dmac2, Dmac2l, Dmd, Dmgdh, Dmtf1, Dmxl1, Dmxl2, Dnaaf5, Dnaaf9, Dnaja2,
Dnajb12, Dnajb14, Dnajb2, Dnajc10, Dnajc11, Dnajc16, Dnajc3, Dnajc5, Dnase2a, Dnm1l, Dnm2, Dnmbp, Dnmt1, Dock10, Dock11, Dock4, Dock7, Dock8, Dock9, Dolpp1, Dot1l, Dpagt1, Dpep2, Dpp4, Dpp8,
Dpp9, Dpy19l1, Dpy19l3, Dpy19l4, Dpyd, Dram2, Drg1, Dsc2, Dsel, Dsp, Dst, Dus4l, Dusp11, Dusp16, Dusp22, Dusp3, Dusp4, Dusp5, Dusp6, Dvl1, Dvl2, Dym, Dync1h1, Dync1i2, Dync1li1,
Dync1li2, Dync2h1, Dynll2, Dynlt3, Dyrk1a, Dyrk2, Dysf, E2f4, E2f8, E4f1, Ebp, Ech1, Echdc3, Eci2, Ecm1, Ecm2, Ecpas, Edem1, Edem3, Edrf1, Eea1, Eef1a1, Eef2, Efcab14, Efna1,
Efnb1, Efr3a, Efr3b, Egfr, Egln2, Egr1, Ehbp1l1, Ehd3, Ehhadh, Ehmt1, Eid1, Eif2ak1, Eif2b1, Eif2s1, Eif2s3y, Eif3a, Eif3c, Eif3l, Eif4e, Eif4ebp2, Eif4g1, Eif4g2, Eif5, Elavl1, Elf2,
Elk1, Elk4, Ell, Ell2, Elmo1, Eloa, Eloc, Elovl2, Elovl3, Elovl6, Elp1, Elp5, Emc10, Emc3, Emc8, Emilin2, Eml5, Emp1, Enc1, Eng, Enpp2, Ensa, Entpd1, Entr1, Ep300,
Ep400, Epas1, Epb41, Epb41l1, Epb41l4b, Epb41l5, Epg5, Ephx1, Ephx2, Eprs1, Eps15, Erap1, Erbb2, Erbb3, Erbin, Erc1, Ercc2, Ercc6, Ergic1, Ergic2, Erich1, Erlin2, Ern1, Erp29, Errfi1,
Esf1, Esrp2, Esrra, Esyt1, Etfa, Etfb, Etfdh, Etnk1, Etnk2, Etnppl, Ets1, Etv3, Etv6, Eva1a, Evi2, Evi5, Evi5l, Exd2, Exoc2, Exoc4, Exoc6, Exosc2, Exosc7, Exosc9, Exph5,
Ext2, Extl3, Ezr, F12, F13a1, F5, Faap24, Fads1, Fads3, Faf2, Fah, Fam111a, Fam114a1, Fam114a2, Fam117b, Fam120a, Fam120b, Fam124a, Fam131a, Fam135a, Fam13a, Fam149a, Fam193a, Fam199x, Fam20b,
Fam222b, Fam241a, Fam25a, Fam76b, Fam8a1, Fam91a1, Fam98a, Fam98c, Fancm, Fars2, Farsb, Fasn, Fastk, Fastkd3, Fbh1, Fbp1, Fbrs, Fbxl5, Fbxo10, Fbxo21, Fbxo25, Fbxo3, Fbxo42, Fbxo45, Fbxo7,
Fbxo8, Fbxw8, Fcho2, Fchsd2, Fdxr, Fem1c, Fer, Fermt2, Fetub, Fga, Fgb, Fgd4, Fgd6, Fgf1, Fgfrl1, Fgl2, Fh1, Fhip1a, Fhip2a, Fhip2b, Ficd, Fig4, Fis1, Fitm1, Fkbp1a,
Flad1, Fli1, Flna, Flnb, Flnc, Flot2, Flt1, Flt4, Flvcr2, Fmn1, Fmnl1, Fmnl3, Fmo4, Fmo5, Fmr1, Fn1, Fnbp1, Fnbp1l, Fndc3a, Fndc3b, Fndc5, Fnip1, Fnip2, Focad, Foxk2,
Foxo1, Foxo3, Foxq1, Fpgt, Frem2, Frmd4b, Frrs1, Frs2, Fryl, Fsd1l, Ftcd, Fto, Fubp1, Furin, Fus, Fxr1, Fxyd1, Fyco1, Fzd5, G3bp1, G3bp2, G6pdx, Gab3, Gabarapl1, Gabpa,
Gadd45a, Gadd45gip1, Gak, Gal3st3, Galk2, Galnt1, Gan, Ganab, Gapvd1, Garem1, Gart, Gas6, Gas7, Gata4, Gata6, Gatad1, Gatad2a, Gatb, Gatc, Gatd3a, Gatm, Gba2, Gbe1, Gbf1, Gbp8,
Gc, Gcc2, Gcdh, Gck, Gclc, Gcn1, Gdi1, Gdi2, Gfpt1, Gfra1, Gfus, Gga3, Ggcx, Ggh, Ggnbp2, Ggta1, Ghitm, Ghr, Gid8, Gigyf2, Gjb1, Gk, Gk5, Glcci1, Gldc,
Glo1, Glod4, Glrx, Gls2, Glud1, Glul, Glyctk, Glyr1, Gm10521, Gm20547, Gm20605, Gm21969, Gm28635, Gm37988, Gm43738, Gm44502, Gm45062, Gm45713, Gm49339, Gm49361, Gm49368, Gm49486, Gmcl1, Gmppa, Gmps,
Gna11, Gna12, Gna13, Gnai2, Gnai3, Gnas, Gnb1, Gnb2, Gne, Gnmt, Gnpat, Gnptab, Golga1, Golph3, Gon4l, Gosr2, Got1, Gpaa1, Gpam, Gpat4, Gpbp1, Gpc1, Gpcpd1, Gphn, Gpkow,
Gpld1, Gpn2, Gpr137b, Gpr146, Gpr180, Gpr27, Gpr3, Gpr65, Gpr85, Gprc5c, Gprin3, Gpt, Gpx1, Gramd1a, Gramd2b, Grb10, Grb2, Grcc10, Grem2, Grk2, Grn, Grpel1, Grsf1, Gse1, Gsk3b,
Gsn, Gspt1, Gsr, Gss, Gstp1, Gstz1, Gtf2b, Gtf2h3, Gtf2h5, Gtf3c1, Gtf3c3, Gucd1, Gucy1a2, Guk1, Gxylt1, Gypc, Gys2, H13, H1f1, H2-D1, H2-Q10, H2-Q4, H2az2, H2bc4, H4c4,
H4c8, H6pd, Habp4, Hacd3, Hacl1, Hadh, Hadha, Hal, Hao1, Hapstr1, Hars1, Hbegf, Hbp1, Hbs1l, Hc, Hcfc1, Hdac11, Hdac3, Hdac4, Hdac7, Hdac9, Hdhd2, Hdhd5, Hdlbp, Heatr5a,
Heatr6, Hebp1, Heca, Hectd1, Hectd3, Hectd4, Helz2, Herc1, Herc2, Herc3, Herpud1, Hexim1, Hey1, Hgf, Hgfac, Hgs, Hgsnat, Hhat, Hibadh, Hibch, Hic2, Hif1an, Hikeshi, Hint1, Hint2,
Hipk1, Hipk3, Hivep1, Hlcs, Hmbox1, Hmbs, Hmga2, Hmgcs1, Hmgcs2, Hmgxb3, Hnf4a, Hnrnpa2b1, Hnrnpa3, Hnrnpab, Hnrnpd, Hnrnpdl, Hnrnpk, Hnrnpl, Hnrnpll, Hnrnpm, Hnrnpu, Hnrnpul2, Homer1, Hp1bp3, Hpcal1,
Hpn, Hprt1, Hps3, Hps4, Hpx, Hs3st3b1, Hs6st1, Hsd17b12, Hsd17b4, Hsd3b7, Hsdl2, Hsf1, Hsf2, Hsp90aa1, Hsp90ab1, Hsp90b1, Hspa12b, Hspa4, Hspa4l, Hspa5, Hspa8, Hspa9, Hspb8, Hspbp1, Hspd1,
Hspe1, Hspg2, Htatip2, Htt, Huwe1, Hycc1, Hycc2, Hyou1, Hypk, Iars1, Iars2, Ibtk, Ica1, Icos, Id2, Id3, Ide, Idh1, Idh2, Idh3b, Idh3g, Ido2, Ier5, Iffo2, Ifi27,
Ifitm3, Ifrd1, Ifrd2, Ift172, Ift70b, Igdcc4, Igf1, Igf2r, Igfbp1, Igfbp2, Igfbp4, Igsf8, Iigp1, Iigp1c, Ikbkg, Ikzf1, Il10ra, Il10rb, Il15ra, Il1r1, Il21r, Il6ra, Il6st, Il7r, Ilf2,
Ilk, Ilrun, Immt, Impa1, Ing4, Inhca, Inmt, Ino80d, Inpp4a, Inpp5b, Inppl1, Insig1, Insr, Ints10, Ints4, Ints6, Ints8, Ip6k2, Ipmk, Ipo4, Ipo5, Ipo7, Ipo8, Ipp, Ippk,
Iqgap1, Iqgap2, Iqgap3, Iqsec2, Irag1, Irak2, Ireb2, Irf2, Irf2bp2, Irgm2, Irgq, Irs2, Isg20l2, Isoc1, Itga4, Itga5, Itgam, Itgav, Itgb1, Itih1, Itih4, Itm2b, Itpr1, Itpr2, Itsn1,
Itsn2, Ivd, Ivns1abp, Iws1, Iyd, Jade1, Jade2, Jak1, Jak2, Jam2, Jarid2, Jazf1, Jcad, Jmjd1c, Jmy, Jph2, Jpt1, Jun, Jup, Kash5, Kat14, Kat2b, Kat6a, Kat7, Kbtbd12,
Kbtbd3, Kcmf1, Kcnb1, Kcnj12, Kcnn4, Kctd10, Kctd12, Kctd12b, Kctd15, Kctd2, Kctd20, Kctd5, Kctd9, Kdelr1, Kdelr2, Kdm2a, Kdm3a, Kdm5a, Kdm5b, Kdm6a, Kdm6b, Kdm7a, Kdr, Khsrp, Kidins220,
Kif16b, Kif1b, Kif1c, Kif21a, Kif23, Kif26b, Kif3b, Kif5b, Klc1, Klc4, Klf10, Klf15, Klf3, Klf4, Klf6, Klf7, Klf8, Klf9, Klhdc10, Klhdc3, Klhl15, Klhl2, Klhl20, Klhl23, Klhl24,
Klhl3, Klhl42, Klhl9, Kmo, Kmt2a, Kmt2b, Kmt2c, Kmt2d, Kmt2e, Kmt5b, Knop1, Kpna1, Kpna3, Kpna4, Kpnb1, Krt18, Ktn1, Kyat1, Kyat3, Lactb2, Lama2, Lama3, Lama5, Lamc2, Lamp2,
Laptm4a, Laptm5, Larp1, Larp4, Larp4b, Lars1, Lasp1, Lat2, Lats1, Lats2, Lbr, Lcor, Lcorl, Lcp1, Lcp2, Ldha, Ldlr, Ldlrap1, Leprotl1, Lgals3bp, Lgals8, Lgals9, Lgmn, Lhfpl2, Lif,
Lifr, Lilrb4b, Lima1, Limch1, Lims1, Lims2, Lin7c, Lin9, Lipa, Lipe, Litaf, Lman2, Lmbr1, Lmbr1l, Lmbrd2, Lmnb1, Lmo7, Lmtk2, Lnpep, Lpar1, Lpar6, Lpcat2, Lpgat1, Lpin1, Lpin2,
Lpl, Lpp, Lrch3, Lrch4, Lrig1, Lrp1, Lrp12, Lrp6, Lrpprc, Lrrc10, Lrrc25, Lrrc32, Lrrc41, Lrrc58, Lrtm1, Lsm14a, Lsr, Lss, Ltn1, Luc7l2, Luzp1, Ly6e, Lyn, Lynx1, Lypla1,
Lyst, Macf1, Macir, Madd, Maea, Maf, Maf1, Mafb, Maged1, Magi3, Magt1, Maip1, Mal2, Man1a, Man1a2, Man2a1, Man2b1, Man2c1, Manea, Manf, Maob, Map1a, Map2k2, Map2k3, Map2k4,
Map3k1, Map3k11, Map3k2, Map3k5, Map3k7, Map4k3, Map4k4, Map7d1, Mapk1, Mapk14, Mapk3, Mapk8ip3, Mapk9, Mapkap1, Mapkapk2, Mapkapk3, Marchf6, Marcksl1, Marf1, Mars1, Masp1, Mast2, Mast3, Mat1a, Mat2a,
Mat2b, Max, Maz, Mbd1, Mblac2, Mbnl1, Mbnl2, Mbtps1, Mbtps2, Mccc2, Mcl1, Mcm3ap, Mcm4, Mcm5, Mcm6, Mcm7, Mcmbp, Mcrip2, Mctp1, Mdfic, Mdh1, Mdm2, Mdm4, Mdn1, Mecp2,
Med1, Med12, Med13, Med13l, Med15, Med16, Med19, Med22, Med23, Med25, Med26, Mef2a, Mef2c, Mef2d, Meis2, Mesd, Met, Metrnl, Mettl22, Mettl9, Mfhas1, Mfn1, Mfsd1, Mfsd2a, Mga,
Mgat4a, Mgat4b, Mgat5, Mgll, Mia3, Mib1, Mical2, Micall1, Micu1, Mid1ip1, Mideas, Mier2, Miga1, Miga2, Miip, Mindy1, Mink1, Minpp1, Mki67, Mkln1, Mknk1, Mlec, Mlxipl, Mlycd, Mmaa,
Mmachc, Mmadhc, Mmd, Mmp14, Mmp15, Mmp19, Mmp24os1, Mms19, Mms22l, Mmut, Mob3b, Mon1a, Mon2, Morf4l2, Mospd2, Mpc2, Mphosph10, Mphosph6, Mphosph9, Mpst, Mpv17, Mroh1, Mrpl1, Mrpl10, Mrpl13,
Mrpl15, Mrpl17, Mrpl34, Mrpl37, Mrpl42, Mrps18b, Mrps24, Mrps7, Mrps9, Mrtfa, Mrtfb, Msantd3, Msh2, Msh5, Msl1, Msl2, Msl3, Msn, Msra, mt-Nd4, mt-Nd5, Mt1, Mtarc1, Mtch2, Mtcl2,
Mtdh, Mtf1, Mtfr1l, Mthfd1, Mthfr, Mtmr1, Mtmr10, Mtmr14, Mtmr3, Mtmr4, Mtmr9, Mtor, Mtpap, Mtpn, Mtr, Mtrex, Mtss1, Mttp, Mtus1, Mtx2, Mug1, Mug2, Mup1, Mup10, Mup11,
Mup12, Mup14, Mup17, Mup18, Mup22, Mup5, Mup6, Mup7, Mup8, Mvk, Myadm, Myadml2, Mybbp1a, Mybl1, Mybpc3, Mycbp2, Myct1, Myef2, Myg1, Myh11, Myh14, Myh6, Myh9, Myl4, Mylk,
Mylk4, Myo10, Myo18a, Myo18b, Myo1b, Myo1c, Myo1e, Myo1f, Myo5a, Myo6, Myo7a, Myocd, Myof, Myom1, Myorg, Mypn, Myrf, N4bp1, N4bp2l1, Naa15, Naa25, Naa35, Naa38, Naa60, Naa80,
Nab1, Nab2, Nabp1, Naca, Nacc1, Nadk, Nadsyn1, Naga, Nags, Nampt, Nanos1, Nap1l4, Naprt, Narf, Nars1, Nat8f1, Nat8f2, Nav1, Nav2, Naxd, Nbas, Nbeal1, Nbn, Nbr1, Ncald,
Ncaph2, Ncbp3, Ncdn, Nceh1, Ncf1, Nck1, Nckap1, Nckap1l, Ncoa1, Ncoa2, Ncoa3, Ncoa6, Ncor1, Ncor2, Ndfip2, Ndrg2, Ndrg3, Ndst1, Ndst2, Ndufa6, Ndufa9, Ndufaf4, Ndufaf5, Ndufaf6, Ndufb5,
Ndufb9, Ndufc2, Ndufv1, Nebl, Necap1, Nectin1, Nedd4, Nedd9, Nek1, Nelfa, Nelfb, Neo1, Net1, Neurl2, Neurl3, Nf1, Nf2, Nfat5, Nfatc1, Nfatc2ip, Nfatc3, Nfe2l1, Nfib, Nfkbia, Nfkbib,
Nfs1, Nfu1, Nfx1, Nfya, Nfyc, Ngef, Nhlrc2, Nhsl1, Niban2, Nin, Nipbl, Nisch, Nit1, Nit2, Nktr, Nln, Nlrp1b, Nlrp3, Nmt2, Nnmt, Noct, Nol11, Nol4l, Nol6, Nop14,
Nop56, Nopchap1, Nos3, Notch1, Notch2, Notch3, Npat, Npc1, Npc2, Npepps, Nploc4, Npr1, Npr2, Nptn, Nqo1, Nr0b2, Nr1d1, Nr2c2, Nr3c1, Nr6a1, Nrap, Nras, Nrbp1, Nrdc, Nrip1,
Nrp2, Nsd1, Nsd2, Nsmce2, Nsun2, Nsun3, Nsun4, Nt5c1a, Nt5c2, Nt5dc2, Ntn1, Nucb1, Nudcd1, Nudcd3, Nudt3, Nudt4, Nudt7, Nufip1, Nufip2, Numb, Nup133, Nup153, Nup205, Nup42, Nup58,
Nup62, Nup88, Nup98, Nxt2, Oas3, Oat, Obscn, Ociad1, Ociad2, Ocln, Oga, Ogdh, Ogn, Ogt, Oit3, Olfml3, Opa1, Opa3, Orc3, Ormdl2, Osbpl1a, Osbpl8, Osbpl9, Osgin1, Osgin2,
Otc, Otud1, Otud4, Otud6b, Oxct1, Oxld1, Oxr1, P3h1, P4ha2, Pabir1, Pabpc1, Pacsin3, Pafah1b1, Pafah1b2, Pag1, Pah, Paics, Paip1, Pak2, Pakap, Palld, Palmd, Pals2, Pam, Pank1,
Pank3, Papola, Paqr3, Paqr7, Paqr9, Pard3, Parm1, Parp1, Parp14, Parp16, Parva, Parvb, Patl1, Patz1, Paxip1, Pbld1, Pbx2, Pbxip1, Pcbp1, Pcbp2, Pcbp4, Pcca, Pccb, Pcdh1, Pcdh17,
Pcdh7, Pcdhga12, Pcdhga4, Pced1b, Pcf11, Pcgf3, Pcid2, Pck1, Pcnt, Pcnx1, Pcsk6, Pcsk7, Pcx, Pcyox1, Pcyt2, Pdcd11, Pdcd4, Pdcd6ip, Pdcd7, Pdcl, Pde1b, Pde3a, Pde3b, Pde4c, Pde4dip,
Pde7a, Pdha1, Pdhb, Pdhx, Pdia3, Pdia4, Pdia5, Pdilt, Pdk2, Pdk4, Pdlim1, Pdlim5, Pdp1, Pdp2, Pdpk1, Pdss2, Pdxdc1, Pdzk1, Peak1, Pecam1, Pecr, Peds1, Pelp1, Penk, Pepd,
Per1, Per2, Per3, Perp, Pex13, Pex16, Pex19, Pex2, Pex5, Pfdn2, Pfkl, Pgap1, Pgap4, Pgcka1, Pgd, Pglyrp2, Pgm1, Pgm2, Pgpep1, Pgrmc1, Pgrmc2, Pgs1, Phactr4, Phaf1, Phb2,
Phc3, Phf10, Phf13, Phf20l1, Phf3, Phf6, Phip, Phtf2, Phykpl, Pi4k2a, Pi4kb, Pias2, Pias4, Picalm, Pick1, Pid1, Piezo1, Pigk, Pigr, Pik3ap1, Pik3cb, Pik3r1, Pik3r3, Pim3, Pink1,
Pip4k2b, Pip4p1, Pip4p2, Pip5k1a, Pip5k1c, Pisd, Pitpna, Pitpnb, Pitpnm1, Pitpnm2, Pitrm1, Pja1, Pkd1, Pkdcc, Pkm, Pkn1, Pkn2, Pknox2, Pkp4, Pla2g12b, Pla2g15, Plaa, Plag1, Plagl2, Plau,
Plaur, Plcg1, Plec, Plek, Plekhf1, Plekhm1, Plekhm2, Plin2, Plin5, Plk2, Plk3, Plod1, Plpbp, Plpp3, Pls3, Plscr1, Pltp, Plxna1, Plxnb2, Plxnd1, Pm20d1, Pmm2, Pmp22, Pmpca, Pmpcb,
Pms2, Pnisr, Pnkd, Pnkp, Pnpla2, Pnpla6, Pnrc2, Pogz, Poldip3, Pole, Polr2a, Polr2b, Polr2f, Polr2g, Polr2l, Polr2m, Polr3a, Polr3b, Polr3f, Polr3g, Polrmt, Pomt2, Pon2, Pop4, Pot1a,
Ppa1, Ppara, Ppard, Ppfibp1, Pphln1, Ppif, Ppil1, Ppil2, Ppip5k2, Ppl, Ppm1h, Ppme1, Ppp1ca, Ppp1cb, Ppp1r12a, Ppp1r12c, Ppp1r21, Ppp1r9a, Ppp1r9b, Ppp2r1a, Ppp2r2a, Ppp2r2d, Ppp2r3a, Ppp2r5c, Ppp2r5d,
Ppp3cb, Ppp4c, Ppp4r1, Ppp4r2, Ppp4r3a, Ppp4r3b, Ppp6c, Ppp6r3, Pprc1, Ppt2, Pptc7, Pqbp1, Prcc, Prdm5, Prdx6, Prelid1, Prep, Prex1, Prex2, Prg4, Prkaca, Prkag2, Prkar1a, Prkar2a, Prkcd,
Prkce, Prkci, Prkd1, Prkd3, Prlr, Prnp, Proc, Prodh, Prodh2, Pros1, Proser1, Proz, Prpf19, Prpf31, Prpf39, Prpf4, Prpf40a, Prpf4b, Prpf8, Prpsap1, Prr14l, Prr3, Prrc1, Prrc2c, Psap,
Psd3, Psen2, Pskh1, Psma6, Psmb1, Psmb2, Psmb7, Psmc4, Psmd1, Psmd11, Psmd12, Psmd2, Psmd3, Psmd5, Psmd8, Psme4, Psmg2, Ptar1, Ptbp1, Ptbp2, Ptbp3, Ptch1, Ptchd1, Pten, Ptger4,
Ptgfrn, Ptgr2, Ptgr3, Ptgs2, Ptov1, Ptp4a2, Ptpa, Ptpra, Ptprb, Ptprc, Ptprd, Ptpre, Ptprf, Ptprg, Ptprj, Ptprs, Ptrh2, Puf60, Pum1, Pum2, Pura, Purb, Pus3, Pwp1, Pxk,
Pygb, Pyroxd2, Pzp2, Qars1, Qdpr, Qki, Qrich1, Qsox1, R3hdm1, R3hdm2, Rab10, Rab11fip2, Rab12, Rab14, Rab18, Rab1b, Rab21, Rab22a, Rab29, Rab2a, Rab32, Rab35, Rab3gap1, Rab40c, Rab5a,
Rab5c, Rab5if, Rab7, Rab8b, Rab9, Rabac1, Rabgap1l, Rabggtb, Rabl6, Rac1, Rac2, Rad17, Rad23b, Rad54l2, Raf1, Ralbp1, Ralgapa1, Ralgapa2, Ralgapb, Ralgds, Ralgps2, Ranbp2, Rangap1, Rap1gds1, Rap2c,
Rapgef1, Rapgef2, Rapgef4, Rapgef6, Rarres2, Rars1, Rars2, Rasa2, Rasl10b, Rassf3, Rbbp4, Rbbp6, Rbbp7, Rbfox2, Rbl2, Rbm14, Rbm15b, Rbm17, Rbm19, Rbm20, Rbm22, Rbm24, Rbm26, Rbm39, Rbm47,
Rbm5, Rbms1, Rbp4, Rbx1, Rc3h2, Rcan1, Rcan2, Rcbtb1, Rcl1, Rcn2, Rcor1, Rdh10, Rdh16, Rdh16f1, Rdx, Reep3, Reep5, Relch, Rell1, Reps1, Reps2, Rer1, Rere, Resf1, Retreg1,
Retreg3, Retsat, Rev3l, Rfc1, Rftn1, Rfx1, Rfx3, Rgl1, Rgn, Rgp1, Rgs19, Rgs2, Rhbdf2, Rhob, Rhobtb1, Rhobtb3, Rhod, Rhog, Rhoq, Rilpl2, Rin2, Riok3, Riox1, Ripk4, Rlf,
Rlim, Rmdn1, Rmdn3, Rmnd5a, Rmnd5b, Rnase4, Rnasel, Rnd1, Rnd3, Rnf114, Rnf122, Rnf123, Rnf125, Rnf128, Rnf13, Rnf141, Rnf144b, Rnf145, Rnf169, Rnf180, Rnf181, Rnf185, Rnf19a, Rnf19b, Rnf2,
Rnf20, Rnf213, Rnf214, Rnf220, Rnf31, Rnf34, Rnf38, Rnf41, Rnf44, Rnf6, Rnh1, Rnpep, Ro60, Robo4, Rock1, Rock2, Ror1, Rora, Rpap1, Rpf2, Rpl3l, Rpl5, Rpl6, Rpl7, Rplp0,
Rprd1b, Rps5, Rps6ka3, Rps6ka5, Rps6kb1, Rpusd2, Rrad, Rragc, Rragd, Rras, Rrbp1, Rreb1, Rrm1, Rsbn1l, Rsc1a1, Rspry1, Rtcb, Rtkn, Rtn2, Rtn3, Rtn4, Runx1, Rusc2, Rxra, Rxylt1,
Rybp, Ryr2, S100a1, S100a10, S1pr2, Saa2, Sac3d1, Sacm1l, Sacs, Sae1, Safb2, Sall1, Samd4, Samd4b, Samd8, Samd9l, Samhd1, Samtor, Sap30, Sap30l, Sar1a, Sar1b, Sardh, Sbds, Sbno1,
Sc5d, Scaf1, Scaf11, Scaf8, Scamp1, Scamp3, Scamp5, Scap, Scarb1, Scd1, Scfd1, Scn5a, Scp2, Scpep1, Scx, Sdc2, Sdc3, Sdc4, Sdcbp, Sdf2, Sdha, Sdhaf2, Sdhc, Sdr39u1, Sec11a,
Sec13, Sec14l1, Sec14l2, Sec16a, Sec16b, Sec22a, Sec22b, Sec23a, Sec23b, Sec24a, Sec24c, Sec24d, Sec31a, Sec62, Sel1l, Sel1l3, Selenof, Selenoi, Selenoo, Selenop, Selplg, Sema3f, Sema4g, Sema6b, Senp5,
Sephs2, Septin2, Septin7, Serbp1, Sergef, Serinc1, Serinc3, Serinc5, Serpina3n, Serpina6, Serpinb6a, Serpinc1, Serpind1, Serpine1, Serping1, Sesn1, Sesn3, Setbp1, Setd1a, Setd1b, Setd2, Setd5, Setdb1, Sf1, Sf3a3,
Sf3b1, Sf3b3, Sfmbt1, Sft2d1rt, Sfxn1, Sgk1, Sgk2, Sgk3, Sgms1, Sgms2, Sgpp1, Sgtb, Sh3bgr, Sh3gl1, Sh3glb1, Sh3kbp1, Sh3pxd2a, Sh3rf1, Shank2, Shank3, Shb, Shld1, Shmt1, Shmt2, Shoc2,
Shprh, Shroom1, Shtn1, Siae, Sidt2, Siglec1, Sigmar1, Sik1, Sik2, Sik3, Sil1, Sin3a, Sirpa, Sirt3, Ski, Skida1, Skil, Skp1, Slc10a5, Slc11a2, Slc12a2, Slc12a7, Slc13a3, Slc15a3, Slc15a4,
Slc16a2, Slc16a6, Slc16a7, Slc19a2, Slc1a2, Slc20a2, Slc22a1, Slc22a15, Slc22a23, Slc22a5, Slc25a10, Slc25a13, Slc25a15, Slc25a16, Slc25a17, Slc25a22, Slc25a23, Slc25a25, Slc25a3, Slc25a30, Slc25a39, Slc25a42, Slc25a44, Slc25a47, Slc25a51,
Slc26a1, Slc27a2, Slc27a4, Slc29a1, Slc2a2, Slc30a4, Slc30a7, Slc31a1, Slc31a2, Slc33a2, Slc35a1, Slc35a3, Slc35d1, Slc35e2, Slc35f6, Slc35g1, Slc36a1, Slc36a2, Slc36a4, Slc37a2, Slc37a4, Slc38a10, Slc38a2, Slc38a4, Slc38a7,
Slc38a9, Slc39a1, Slc39a11, Slc39a7, Slc3a1, Slc3a2, Slc40a1, Slc43a2, Slc44a1, Slc45a4, Slc47a1, Slc4a4, Slc5a3, Slc5a5, Slc61a1, Slc66a2, Slc6a8, Slc6a9, Slc71a2, Slc72a1, Slc7a1, Slc7a2, Slc7a6, Slc7a8, Slc8a1,
Slc9a1, Slc9a8, Slco2a1, Slf2, Slfn5, Slk, Slmap, Smad1, Smad2, Smarca2, Smarca4, Smarca5, Smarcd1, Smc2, Smchd1, Smco4, Smcr8, Smg1, Smg5, Smg8, Smim15, Smim22, Smlr1, Smpd1, Smpd2,
Smpd3, Smpd5, Sms, Smtn, Smu1, Smurf1, Snap29, Snapin, Snd1, Sned1, Snrk, Snrnp200, Snrpb, Snrpd3, Snx10, Snx13, Snx14, Snx16, Snx17, Snx21, Snx3, Snx30, Snx4, Snx5, Snx6,
Socs4, Socs7, Son, Sorbs1, Sos1, Sox5, Sp1, Sp3, Sp4, Spaca6, Spacdr, Spag9, Sparc, Spast, Spata20, Spats2l, Spcs3, Spdl1, Speg, Spen, Sphk2, Spi1, Spns1, Spop, Spopl,
Spp1, Sppl2a, Spr, Spred1, Spry2, Spry4, Spryd3, Spsb2, Sptan1, Sptb, Sptbn1, Sptbn2, Sptlc1, Sptlc2, Spty2d1, Sqor, Sqstm1, Srebf1, Srek1, Srgap2, Srgn, Sri, Srm, Srp72, Srpk1,
Srpra, Srr, Srrm2, Srsf2, Srsf3, Srsf4, Srsf6, Ssh2, Ssr1, Ssr2, Ssr3, Ssrp1, St13, St3gal1, St3gal4, St3gal5, St8sia4, Stab1, Stab2, Stag1, Stag2, Stam, Stard10, Stard7, Stard8,
Stat2, Stat3, Stat5b, Stat6, Stau2, Steap3, Steap4, Stim2, Stk38, Stk39, Stmp1, Stoml2, Ston1, Stra6l, Strap, Strip2, Strn, Strn3, Stt3a, Stx12, Stx17, Stx2, Stx5a, Stxbp1, Stxbp2,
Stxbp5, Sub1, Sucla2, Suclg1, Suco, Sulf2, Sun1, Sun2, Supt16, Supt6, Supt7l, Surf1, Surf4, Susd6, Suz12, Svil, Swi5, Syne1, Syne2, Syne3, Synj1, Synj2, Synrg, Syvn1, Tab2,
Taf15, Taf2, Tagln2, Taldo1, Tanc1, Tango6, Taok1, Taok3, Tap1, Tapt1, Tardbp, Tars1, Tasor, Tasor2, Tax1bp1, Tbc1d10b, Tbc1d13, Tbc1d16, Tbc1d20, Tbc1d22b, Tbc1d2b, Tbc1d4, Tbc1d5, Tbcb, Tbcd,
Tbck, Tbk1, Tbpl1, Tbrg4, Tbx20, Tcaim, Tcea1, Tcerg1, Tcf20, Tcf25, Tcf7l1, Tcf7l2, Tcirg1, Tcn2, Tcp1, Tcp11l2, Tdo2, Tdrd7, Tecpr1, Tent5a, Tep1, Terf2ip, Tes, Tet2, Tet3,
Tex10, Tfam, Tfcp2, Tfdp1, Tfeb, Tfr2, Tfrc, Tgds, Tgfbr1, Tgfbr2, Tgfbr3, Tgfbrap1, Tgif1, Tgm2, Tgoln1, Thbd, Thg1l, Thnsl2, Thoc2, Thoc5, Thpo, Thrsp, Thsd7a, Tia1, Timm17b,
Timmdc1, Tinf2, Tiprl, Tirap, Tjp1, Tkfc, Tkt, Tlcd1, Tlcd2, Tlcd4, Tle4, Tle5, Tlk1, Tln1, Tlr4, Tm4sf4, Tm7sf2, Tm7sf3, Tm9sf1, Tm9sf2, Tm9sf3, Tmbim4, Tmbim6, Tmc7, Tmcc1,
Tmco6, Tmed1, Tmed4, Tmed5, Tmed7, Tmed8, Tmem106b, Tmem109, Tmem120a, Tmem123, Tmem128, Tmem135, Tmem143, Tmem14c, Tmem161b, Tmem164, Tmem167, Tmem168, Tmem170b, Tmem179b, Tmem183a, Tmem185b, Tmem205, Tmem214, Tmem219,
Tmem229b, Tmem242, Tmem245, Tmem248, Tmem256, Tmem33, Tmem41a, Tmem41b, Tmem59, Tmem63b, Tmem65, Tmem68, Tmem86a, Tmem86b, Tmem87b, Tmem8b, Tmem94, Tmem97, Tmem9b, Tmf1, Tmod1, Tmpo, Tmtc1, Tmtc3, Tnf,
Tnfaip1, Tnfaip3, Tnfrsf11a, Tnfrsf1a, Tnfsf10, Tnik, Tnip3, Tnks, Tnks2, Tnni3, Tnpo1, Tnpo2, Tnpo3, Tnrc18, Tnrc6a, Tnrc6b, Tnrc6c, Tns1, Tns2, Tns3, Tob1, Tob2, Togaram1, Tollip, Tom1l2,
Tomm20, Tomm6, Tomm70a, Top2a, Top2b, Topbp1, Topors, Tor1a, Tor1aip1, Tor1aip2, Tor3a, Tor4a, Tpcn2, Tpm3-rs7, Tpp1, Tpr, Tpst2, Tra2a, Trabd, Traf3, Traf3ip2, Trak2, Tram1, Trappc11, Trappc14,
Trappc2b, Trdn, Trem2, Trex1, Trf, Trib1, Trim11, Trim2, Trim25, Trim30a, Trim33, Trim34a, Trim39, Trim41, Trim44, Trim6, Trim72, Trio, Trip11, Trip12, Trmt1, Trmt5, Trmt6, Trnt1, Trp53inp1,
Trp53inp2, Trpm7, Trps1, Trrap, Tsc1, Tsc2, Tsc22d3, Tsku, Tsnax, Tspan12, Tspan14, Tspan31, Tsr1, Tst, Ttbk2, Ttc14, Ttc17, Ttc23, Ttc39b, Ttc39c, Ttc7, Ttll4, Ttll7, Ttn, Ttpa,
Ttr, Ttyh2, Tuba1b, Tuba1c, Tuba4a, Tubb2a, Tubb6, Tubgcp2, Tut4, Twf1, Txlnb, Txn1, Txn2, Txndc11, Txndc15, Txndc5, Txnip, Txnl1, Txnl4a, Txnrd1, Tyw2, U2af2, U2surp, Uba1, Uba5,
Uba6, Ubac1, Ubac2, Ubap1, Ubap2, Ubap2l, Ubash3b, Ubc, Ube2b, Ube2d3, Ube2f, Ube2g2, Ube2k, Ube2m, Ube2o, Ube2q1, Ube2r2, Ube3a, Ube3c, Ube4a, Ube4b, Ubfd1, Ubn1, Ubn2, Ubp1,
Ubqln1, Ubr1, Ubr2, Ubr3, Ubr4, Ubr5, Ubtf, Ubxn4, Uck2, Ufd1, Ufl1, Ugcg, Ugdh, Ugt1a7c, Ugt2b1, Ugt2b34, Ugt2b36, Uhrf2, Unc45a, Unc50, Unc93b1, Uox, Upf1, Upf2, Upp2,
Uqcc4, Uqcr11, Uqcrc1, Uqcrc2, Uqcrfs1, Uri1, Usb1, Use1, Usf3, Uso1, Usp12, Usp14, Usp15, Usp18, Usp19, Usp2, Usp25, Usp32, Usp34, Usp37, Usp39, Usp42, Usp45, Usp47, Usp9x,
Utp25, Uty, Vac14, Vamp2, Vamp3, Vamp4, Vapa, Vapb, Vat1, Vcl, Vcpip1, Vdac1, Vdac2, Vegfb, Vezt, Vim, Virma, Vkorc1, Vma21, Vmp1, Vps13b, Vps13c, Vps13d, Vps26a, Vps35,
Vps35l, Vps4a, Vps4b, Vps50, Vps51, Vps54, Vrk2, Vsir, Vtn, Vwa5a, Vwa8, Wac, Wapl, Wars1, Wasf2, Washc5, Wasl, Wbp11, Wbp1l, Wdfy2, Wdfy3, Wdfy4, Wdr11, Wdr24, Wdr26,
Wdr33, Wdr36, Wdr37, Wdr43, Wdr48, Wdr6, Wdr82, Wdtc1, Wee1, Wfs1, Wipi1, Wipi2, Wnk1, Wrap73, Wrn, Wsb1, Wwp1, Wwtr1, Xbp1, Xdh, Xiap, Xirp1, Xndc1, Xpo5, Xpo6,
Xpo7, Xpot, Xpr1, Xrn2, Xylb, Yap1, Ybx3, Yes1, Yif1b, Yod1, Ythdf1, Ythdf3, Ywhae, Ywhag, Ywhah, Ywhaz, Zbed6, Zbp1, Zbtb11, Zbtb16, Zbtb20, Zbtb21, Zbtb34, Zbtb38, Zbtb39,
Zbtb42, Zbtb47, Zbtb5, Zbtb9, Zc3h12a, Zc3h12c, Zc3h13, Zc3h4, Zc3h7b, Zcchc14, Zcchc17, Zcchc2, Zcchc7, Zdhhc1, Zdhhc16, Zdhhc17, Zdhhc20, Zeb2, Zer1, Zfand4, Zfand5, Zfc3h1, Zfhx3, Zfp106, Zfp148,
Zfp207, Zfp213, Zfp236, Zfp266, Zfp275, Zfp281, Zfp292, Zfp326, Zfp36, Zfp362, Zfp36l1, Zfp36l2, Zfp384, Zfp385a, Zfp422, Zfp445, Zfp512b, Zfp513, Zfp516, Zfp521, Zfp568, Zfp592, Zfp609, Zfp644, Zfp655,
Zfp704, Zfp706, Zfp710, Zfp715, Zfp738, Zfp787, Zfp827, Zfp866, Zfp871, Zfp91, Zfp93, Zfp958, Zfpm2, Zfr, Zfx, Zfyve21, Zfyve26, Zfyve9, Zgrf1, Zhx1, Zhx3, Zkscan1, Zmiz1, Zmym2, Zmym4,
Znfx1, Znrf2, Zranb3, Zscan22, Zscan29, Zw10, Zwint, Zyg11b, Zyx, Zzef1

Targets supported by HITS-CLIP, qCLASH (5):
Atp5po Gmfb Gns Gstt3 Stip1

Targets supported by qCLASH (3):
Actg1, Kdm5c, Lrp10

microRNA: mmu-miR-107-3p
